# autosomal dominant nonsyndromic deafness 25

Organism: Caenorhabditis elegans
Source: Alliance of Genome Resources disease annotations
Evidence codes: IEA electronic annotation

An autosomal dominant nonsyndromic deafness that is characterized by postlingual onset in the second-sixth decade of life with high frequency progressive hearing loss and has material basis in mutation in the SLC17A8 gene on chromosome 12q23.

Associated genes (7):
- eat-4 (Major facilitator superfamily (MFS) profile domain-containing protein;putative vesicular glutamate transporter eat-4): implicated via orthology, IEA based on SLC17A8 (Hsa), Slc17a8 (Mmu)
- ocr-1 (ANK_REP_REGION domain-containing protein;Ion transport domain-containing protein): implicated via orthology, IEA based on Trpv4 (Mmu)
- ocr-2 (Ion transport domain-containing protein): implicated via orthology, IEA based on Trpv4 (Mmu)
- ocr-4 (Ion transport domain-containing protein): implicated via orthology, IEA based on Trpv4 (Mmu)
- osm-9 (Ion transport domain-containing protein): implicated via orthology, IEA based on Trpv4 (Mmu)
- vglu-2 (Major facilitator superfamily (MFS) profile domain-containing protein): implicated via orthology, IEA based on SLC17A8 (Hsa), Slc17a8 (Mmu)
- vglu-3 (putative vesicular glutamate transporter vglu-3): implicated via orthology, IEA based on SLC17A8 (Hsa), Slc17a8 (Mmu)

Identifier: DOID:0110555
Synonyms: autosomal dominant deafness 25; AUTOSOMAL DOMINANT NONSYNDROMIC HEARING LOSS 25; DFNA25; SLC17A8-RELATED CONDITION
Parent terms: is a autosomal dominant nonsyndromic deafness
